Organism: Homo sapiens
Source: GTRD 20.06 (part 1 of 8)
Method: at least one ChIP-seq meta-cluster of the factor in the promoter, -1000 to +100 bp from the transcription start site

Bound genes (20578):
AC091987.1, RNA5SP146, TNFSF10, MEGF10, NET1, GJC3, CDC23, PFN2, RPL21P1, KRT42P, KDM2A, MIR5693, PHC2, ZNF76, AP003500.1, RPS15AP20, TRUB1, ENSG00000257839, ENSG00000256594, MIR4787, PNPLA8, CDCA7, ENSG00000278004, NECAB3, GPAA1,
AC008264.2, PEF1, PIGS, PRKD1, RSPO2, INCA1, AC126773.6, ENSG00000280032, ANKRD12, AL137009.1, CHORDC1, AC062032.1, RN7SL3, DCAF6, FBN2, SLC11A2, FSD1, IER3IP1, ENSG00000258311, NAALADL2, RPS29P6, PDK1, PROCA1, RASGRP2, RNA5SP433,
DIRC3, ZNF74, ENSG00000249846, ADAMTS10, CFAP251, ZCCHC7, POLR2G, SMPD1, CYP2R1, ABLIM3, RHOC, PODN, FBXO46, ENSG00000256843, ATP5PO, DAPK3, ENSG00000225760, AC027575.2, CDC42EP5, TRIM26, AC009686.2, CCDC97, NECAB1, KLHDC8A, ENSG00000225371,
H4C16, KCNJ12, MIR212, IQCH-AS1, RACK1, AC008764.7, RNY4P25, ENSG00000279378, TPST1, FAM168A, ENSG00000228616, ANKRD36, PRAME, SNHG31, MTRFR, FAM162A, SOX21, RIC8A, BBS5, ZDHHC17, NVL, HNRNPLL, RBM4B, HPCAL1, CPNE6,
PPP1R7, HIGD2A, ENSG00000203706, LOC124903416, CFAP36, RNA5SP485, TRIM46, GNPNAT1, ENSG00000218213, ZNF321P, ZNF697, GNG4, SOX30, KLHL28, AHCTF1, RN7SKP218, IPPK, PELI2, CEACAM22P, SCAT1, RDM1P5, PRSS21, ENSG00000226386, VTI1B, LINC01275,
PPP1R21, LOC124902860, U2AF2, ZBTB12, ENSG00000254553, PLXNA2, MEGF8, GPR25, ENSG00000271980, LPAR1, ZNF569, TADA2A, DSG1, HAGLR, CASTOR1, ENSG00000213297, HEMK2, AP1M1, SMAP2, STYK1, LOC400622, ZNF107, RBMS3, MIR1470, SNORD83A,
POLR2B, STOX1, AAR2, LOC105372705, PIK3R4, BSCL2, AC011456.1, TRBV4-2, ENSG00000216519, ANKEF1, ENSG00000259059, CTH, AC026202.3, AL358876.2, CACNA1A, CPEB4, ENSG00000267140, ENSG00000270488, WARS2, STX3, ENSG00000235937, VIRMA, RC3H1-DT, ATM, FARS2-AS1,
AC103952.1, ENSG00000259570, STARD13, ANKRD34C-AS1, ENSG00000237585, NFIA-AS1, LYN, AGPS-DT, RNA5SP288, LGALS9, IL17C, SLC15A2, ENSG00000256937, AURKAIP1, ENSG00000247570, MIR1249, CFAP92, ECT2L, NDFIP2-AS1, ENSG00000237259, LOC105370460, SCG2, KIAA0930, SEPSECS, PLS1,
AARS1, H3C1, SET, POLE4, ENSG00000281896, TRAPPC13, ANKS6, ENSG00000278922, AC073957.1, ANKRD16, PPP1R16A, IQCC, TLDC2, YKT6, CMIP, KLHL18, ABCA3, ENSG00000251513, PKP4-AS1, MDP1, AL133372.2, LAMTOR5-AS1, PARD3B, SLC66A1, ENSG00000259466,
NUAK1, FOSL2, FCRL4, EML3, NOL12, LINS1, TRIM9, RBM38, RGMB-AS1, ISLR2, AC108002.1, PEX16, STIM1, ENSG00000257820, COA4, TTC13, AL033384.2, RBM39, PJVK, BHMT2, AUTS2, LOC101927377, IGF2BP2-AS1, ENSG00000271849, SFMBT1,
KCNJ16, SESTD1, IGLVV-66, CBX6, ENSG00000151067, RABL6, ENSG00000275480, STAM, BNIP3L, ENSG00000260285, ANK2, BMP6, ENSG00000228293, PPIAP46, ELSPBP1, ENSG00000234927, TENT5A, UBE2E2-DT, ENSG00000260905, ST6GALNAC4, CEP78, ZBTB11, PPP1R3D, SS18L2, AL163953.1,
EYA3, SVIP, ZNF440, IGFBP4, TIMM44, SLC8A2, C2orf92, ENSG00000255992, PLGRKT, FAM204A, LPO, ENSG00000166848, SAMD5, MIR3143, AC087501.2, BAIAP2L2, AC019131.2, BNIP3P1, PLS3, RNU6-604P, ENSG00000282879, GNA13, ECEL1P2, VANGL1, AKAP12,
BAZ2B, AC068672.1, FBXL18, KCNJ10, SIN3A, DISP2, R3HDM2-DT, FBXW2, EEF1AKMT1, ENSG00000255174, CEP120, LRP1, LINC01133, PSMB5, MAP2K5, USP2-AS1, THEMIS2, LINC03063, CRELD1, ENSG00000231027, ATP5PD, MTND2P12, NONO, BKGD, GPATCH2L,
NPR2, LCE3E, PNKD, IGLV7-46, LTB4R2, NMRK2, REV3L, FXYD7, AP2A2, GPN1, LOC100421782, SEMA6A, PPIG, UBR7, ASXL2, ENSG00000274637, NDUFS7, ADA, CENPT, RNA5SP283, AL023581.1, MLX, ENSG00000267559, LOC100421465, ENSG00000259205,
CASP7, EDARADD, RGS10, HYCC2, RPRD2, ENSG00000274265, ENSG00000267142, PTGES3L, MARK3, ZNF865, KATNAL2, LOC100420008, STRAP, NETO1, ENSG00000259196, P4HA3-AS1, GNG2, ZNF790, ENSG00000235129, RAB25, SLC25A5-AS1, COL22A1, GBF1, FLJ46284, ENSG00000232455,
PRKCZ, MIR3681HG, SNAP25-AS1, AC090607.5, NCKAP1, NABP1, ATP6V1E1, LERFS, ENSG00000279433, ENSG00000259848, MIR4776-1, GRIP1, AC004466.1, PLCB1-IT1, RNA5SP304, VAMP2, AP001458.1, FGF9, ANKRD36C, ENSG00000279322, NRK, PCAT19, TRIM33, RBMY2MP, ENSG00000233225,
RAF1, PINLYP, TRGV3, ME2, AL021878.2, ENSG00000229668, PDGFB, ENSG00000253299, ENOSF1, TAF6, TARBP2, MARVELD2, LOC105377134, TTC27, MYBBP1A, AC104506.1, CCT6B, PITX2, ANKRD11-AS3, BOD1, ENSG00000225510, METTL14-DT, FCMR, LINC03057, RUSC2,
ENSG00000272734, FTLP12, KIR3DL3, GDA, SRPK1, FAM110C, EHBP1L1, SIGIRR, AC008115.4, MINDY4, PBX2, ENSG00000238045, AC004825.2, BLOC1S2, MAP4K2, CEP43, SMG7-AS1, AC010654.1, HNF4A, CLSTN3, ATP8A2, MOCS3, ENSG00000255830, HYAL2, FAF1,
AQP5, TMEM106C, ENSG00000233396, SHLD1, MSC-AS1, MIGA2, IGFBP2, CALCOCO2, AC021818.1, TSPAN7, SON, ENSG00000271426, ZNF646, GOLGB1, SRRM3, ABCA2, TIPRL, AC004888.1, SNORA80D, ENSG00000283549, TUBD1, GBP3, VLDLR-AS1, COLEC11, MEX3D,
SLC25A6P1, EXOC3, ENSG00000255365, ARHGDIA, ZNF710, ENSG00000257252, SYN1, TPM4, LZTR1, TRPC1, PCGF5, ATAD2B, RMND5A, ANO10, KIF14, C8orf17, LOC124900256, MANSC1, PNPO, RNU6-454P, MSL3P1, TNNT1, COG5, MIR4499, EEF2,
RPL5, CYTOR, MRPS12, ARL10, SLCO2B1, ENSG00000243744, RBM24, LRRC63, TSPY26P, AC092130.1, PAFAH1B1, AC008543.5, ANKRD65, WIPF2, HNRNPR, ENSG00000234984, RPS12P24, FAM216A, NPY2R, DEDD2, ENSG00000249755, HCG18, SPHK2, PLEKHA2, KCTD3,
LOC101928093, RPL29, ENSG00000272556, CHN2, PPP1R2B, RNA5SP179, LHX3, ILRUN, ENSG00000258373, HECTD2, AL391704.1, USP7-AS1, AC011363.1, HINT3, NGEF, KCTD7, PDHX, ENSG00000228963, LOC124900193, AC005323.2, RFX3, ICE2P2, CEBPB, C3orf38, ESPL1,
APCDD1, AL049594.1, MT-TN, ERLNC1, SLC22A10, CCL15, JARID2-AS1, EML4-AS1, MIS18A, COPA, PIWIL3, TTN, POLR2DP2, ATP6V1D, TMEM183AP4, NRBP2, CIMAP1B, KIF26A, FARS2-AS2, LOC124906209, P2RX2, AC068888.2, PRRC2A, LMTK2, LOC101929609,
PI4KB, LIMCH1, DONSON, RNU6-513P, ENSG00000279393, ARMCX2, HOMEZ, RGL1, LINC01779, NCOA5, TCHP, TRIM52, NR2F2, VIRMA-DT, FUBP3, ENSG00000224467, WNT7B, RPE, NLN, ENSG00000275919, TRPV2, HLF, ENSG00000259856, ENSG00000268575, AL161640.1,
ELOVL5, TGOLN2, ENSG00000241146, NEBL, RSRP1, ENSG00000225827, LINC02550, ENSG00000225561, ZC3H11A, ENSG00000270552, CACNA1E, DNAJB12, ENSG00000236054, MAST3, DNAJC10, BBS1, PDCD10, UBXN2A, FTSJ3, HDLBP, USP10, SPSB4, ENSG00000268889, MIR4472-1, ENSG00000254735,
FBXO36, ENSG00000228702, PELP1-DT, ENSG00000270892, AC007849.1, ENSG00000250522, CDH2, SCNN1B, FAM47E, AC068675.1, GSK3B, LHX4, ERMN, ENSG00000249330, CALHM4, JUNB, LINC02099, RNU7-161P, AL359764.1, SIGMAR1, FOXM1, SSX2IP, AP001437.1, EIF4G3, CDC123,
AC016586.1, KIAA1671-AS1, ZNF775-AS1, AL391335.1, COL8A1, PRKAR1B, RNA5SP25, ENSG00000251161, HOMER1, LTBR, DNAAF11, NUDT8, ENSG00000270200, YLPM1, BLZF1, ZNF860, CHRNA5, KHDC1-AS1, TRAJ17, FGD4, KMT5B, RPL9, ENSG00000229585, NKIRAS2, AL139022.2,
SYNJ2BP, LPGAT1-AS1, LINC02610, LOC101927769, RAB4B, EMC3, DEDD, FAM161B, CISTR, TMEM184B, RPL24, AC116021.1, PCID2, THOC6, TBL2, ENSG00000164053, ROCK1, GFOD3P, AC144450.1, AL627171.1, RBM22, NLRP1, AP3S2, OLFM1, SPAG1,
AIG1, GDF5, RFC2, ENSG00000279739, AC104389.2, TXLNG, MED28-DT, ENSG00000223935, ENSG00000214121, LINC02731, RN7SL304P, RNF5, SGF29, TBC1D8B, DNAJB6, DERL2, LOC100289518, RN7SL713P, TBK1, BCAP31, LRATD2, MYL5, GSTO2, ENSG00000260493, ZNF350,
RNU7-105P, DNAJB11, IGLVVII-41-1, IFT80, BUD13, AATF, MIX23, BCL11A, FBXL19, ENSG00000248587, ESCO2, ENSG00000235010, ENSG00000259826, LOC107984588, ASB1, NAB2, RPS21, H1-8, SH2B2, LOC100420020, ENSG00000260005, KRT87P, ENSG00000272994, EIF2AK3-DT, SLC35E1,
KRT31, ADD3, GADD45B, PANK4, FAM241B, PGBD1, DNAJB5, ALDOA, ENSG00000259342, CCDC24, CCT7P2, POT1, ZBTB46, AL357140.2, TIFA, LOC107986448, PPP6R1, CRHR2, RIPPLY3, AL358472.4, AL592071.1, KARS1P1, SP4, NOVA1, AL139118.1,
AC010632.2, ACTR8, SH2D4A, TMUB1, ANKRD63, C12orf60, CLK3, VEGFB, CDK9, SUCLG2-DT, TTC32, ATP1B3, CTSA, RORA, ENSG00000257052, OR51A7, DGAT2-DT, RBM45, AC005154.4, NUP37, ATP8A1, GLYATL1P2, EIF1AY, HS3ST1, FANCG,
FMO4, ENSG00000156273, AIMP1, MGAM2, ENSG00000278678, CCDC163, IL25, RPS10P4, ERICH5, MARCHF5, DUX4, AP001625.1, MAFTRR, NOC3L, ZNF528-AS1, RNU6-1158P, AC123912.1, TSEN34, HS6ST2, ANAPC4, BCDIN3D-AS1, FLRT2-AS1, ENSG00000259475, AGFG1, ENSG00000221961,
ENSG00000254780, DMD, DNAJC28, ENSG00000236180, ENSG00000272410, CCDC89, LAMB3, ZNF221, AC005920.4, AC008686.1, RPS18P3, C19orf12, SMAD4, MPG, BHLHA15, RNY4P34, ZC3H10, RAB11FIP5, NBEA, CHST12, LRRIQ1, OPN3, ENSG00000252045, SLC38A8, RALA,
GNA15-DT, CSNK1G3, CSRP1-AS1, PLEKHG6, SLIRP, QTRT2, TPM3P9, LEFTY3P, MIR155HG, ZNF570, CFAP68, ATP1A2, MIR583, EXTL3, SCD5, FA2H, RASA2, AL353803.4, LINC01558, FREM2, ENSG00000248235, FOXG1, C4orf50, RAB14, AC005034.5,
LYSMD1, SIX1, ENSG00000236445, NIPSNAP3B, AL157813.1, ZRANB3, SNRPG, NAIF1, USP36, MIPEPP3, ENSG00000235513, IFT122, ZNF486, MIR1288, AL109811.4, ENSG00000234680, AK6, ENSG00000266202, DMAC1, RPL36AP26, PRKG2-AS1, PANO1, EAF2, NEK2-DT, TLR1,
ENSG00000269014, NBPF1, AC020897.1, S1PR3, CTBP1-DT, RNA5SP151, FAM228B, AC080162.1, CCDC61, SPTAN1, TBX18, SORL1, TMEM45B, AC079610.1, SNX16, TGFBR3L, RN7SL461P, RNU6-1322P, FGD6, FZD5, PMS1, DCN, ZNF90, TMEM87A, ANKRD46,
AC091133.3, STXBP5L, VPS33B-DT, NCOA2, PHOX2A, ZC3H7B, ENSG00000232750, ENSG00000178734, NXPH3, EVL, LOC101929457, ENSG00000281889, OSTM1-AS1, ENSG00000272933, LINC02348, MACO1, AC020891.2, AC138904.3, AC051619.7, ENSG00000261868, TP53TG1, PEX11B, RNA5SP363, LINC00310, CD160,
ZNF702P, AC068389.3, CNTFR, FH, MIR27B, LINC02314, NLRP10, AVPR1B-DT, MAPKAPK3, CASD1, SNORD57, ENSG00000236323, MIR7852, DHX30, SVIL, KIF15, MX2, DEFA1, NSL1, MRRF, CA2, RSRC1, KCNIP1, SNORD114-20, FKBP1A,
PNMA8A, HUNK, SBF2, DZANK1, NDUFA9, ENSG00000274235, SLC9A7, SESN1, KMT5C, CCDC47, AC114488.3, LIX1, GDPGP1, PAGE4P1, ENSG00000263934, E2F7, ENSG00000249085, LTBP2, ENSG00000237550, ST3GAL3, BCL3, RNASEH1-DT, RTN4RL1, CHRNA9, DDX1,
MIR5681A, CWF19L2, CFAP20, KCNN3, PIK3R3, BIVM-ERCC5, IVD, LRRC38, SMARCAD1-DT, TMEM129, CPSF1, AC026991.1, ENTPD8, ALPK1, MPO, ZNF516, ABCA13, ADAMTS16-DT, KIF21A, USP4, ENSG00000225984, LOC105371062, ENSG00000237746, MED4, ELOVL2-AS1,
ENSG00000231856, MEN1, SRI-AS1, LINC02218, AC011243.1, ASNS, MIR4280HG, IGLV9-49, POLE, ENSG00000250182, CALCB, ENSG00000248275, ENSG00000267022, TMEM97, RNU1-94P, AC003991.1, PPIAP63, AC021035.1, AC092944.1, EFHB, CPEB3, PDSS1, HNF1B, RN7SL635P, ENSG00000235550,
PAQR4, RASSF7, CNTN1, PBX1, MACF1, DLL1, DNAH11, CES2, TNIP2, TRIM72, ENSG00000255051, CLPTM1, PIP4K2C, RN7SL444P, B4GALNT2, AL354892.1, TXN, MST1, NEK6, ALG6, RUNX2, TEAD4, RPL23A, UBXN11, FGF22,
ENSG00000249116, ENSG00000269148, LINC02470, ZNF29P, SLC9B2, ENSG00000256377, CTTNBP2, KATNAL1, AJ003147.1, ENSG00000235021, HDHD5, TRIM67, STAP1, PIAS1, INTS8, LIFR, AC025287.2, POLN, TMEM132E, ENSG00000259685, ENSG00000253852, ZNF140, GPD2, ZNF563, AD000671.3,
FUT5, ENSG00000196390, ENSG00000228816, RPLP1P13, FAM161A, GALNTL5, ENSG00000234928, ST13P15, USF1P1, PVT1, HJV, FAM169A, AC009511.1, ENSG00000279876, CRYBG3, MIR3927, AC008569.1, ZNF474, ONECUT1, BLVRB, TRIM24, ENSG00000235237, NAV1, BTN2A3P, STXBP6,
MRNIP-DT, AC016526.4, RN7SKP17, TEX26, AC027796.1, HILPDA-AS1, ENSG00000255292, ZNF805, DHX33, MIA2-AS1, HADHB, ARHGAP6, KCNJ1, RANGRF, OR51N1P, HES1, MYRFL, OGFR, PHKG1, ENSG00000263370, MECR, ZNF607, TYW5, TTC14, POLL,
ENSG00000278886, TTC3, DHCR7, RPS2P18, ENSG00000273596, PDZD2, STX19, ENSG00000257830, AC079907.1, CARS1, LOC101927143, TRIM27, MARK1, DRD2, MAGI2, RN7SL688P, RNU6-341P, LEO1, ENSG00000219681, BTF3P14, NDUFA2, HLA-V, LINC01708, ENSG00000213160, CNN1,
AADAT, LINC02818, ZNF692-DT, NPRL2, AC000068.2, CIZ1, SH3D19, ABCF1, METTL5, YRDC, PRELP, RN7SL606P, LOC124902567, NLGN4Y, XTBD1, FRS3, SLC22A5, ENSG00000230555, ENSG00000231441, PMPCB, ENSG00000225138, MBD1, FAM114A2, LIX1L-AS1, FAM90A10P,
RNVU1-6, MRPL28, SEPTIN7-DT, AC025262.1, MCTP2, PPP1R12A, ENSG00000261395, OR6A2, ENSG00000257433, WWC2, DPH5-DT, RHBDF2, SOX9-AS1, RGN, PRPF39-DT, CPNE2, ZFYVE27, ENSG00000228507, FARP2, AOPEP, HNRNPA2B1, BCAT2, ENSG00000251209, IGBP1, VPS13B,
GJB6, ENSG00000273721, ENSG00000257139, TBC1D8, SP100, WWTR1-AS1, ENSG00000237042, ENSG00000270775, WDR46, SQLE, AC015871.4, ENSG00000250362, USP41P, RUNDC1, DYNC1LI2, ENSG00000259863, SNORA52, GRB2, AL161757.5, ENSG00000250896, FMR1-AS1, ENSG00000279594, RN7SKP235, SPATS2, ENSG00000272446,
SMARCA4, ENTPD7, RGS9, FBXO43, ACSM3, CUX1, TBCEL, STRIP2, CCDC186, DLC1, VRK3, MRPS24, ZNF337, RRAGC, CEP170B, CNEP1R1, PRDX2, ENSG00000226789, ASTN2, RNU2-66P, LSS, ENSG00000253720, MON2-AS1, ARFGAP1, DST,
AL592494.2, RGS2, SNAI1, INO80C, ZC3H12A, CDC73, ENSG00000260498, FAR2-AS1, DOP1A, COX6A1, ZFP36, CHD6, GUCY2C, TOP6BL, AL132765.2, PLEKHA3, HLTF-AS1, CUL4A, LINC02240, CLEC2L, TENM4-AS1, P4HA3, FRMPD1, FHIP1A-DT, RPUSD2,
GNB3, AC073314.1, TATDN3, APRG1, BLNK, BAZ1A, EDIL3, ENSG00000276179, AC106028.5, USP6, LINC01947, CASZ1, MIR542, ENSG00000256640, ENSG00000236478, PREX1, NFKBID, BCL2L13, ENSG00000214439, ABI3, SNORA77, ENSG00000275666, LINC02057, PER2, ENSG00000260549,
TTC28, ERV3-1, ENSG00000253959, LYRM9, EDN2, RPP25L, LOC105370947, ATP6V1G2, KIDINS220, SKIDA1, AL596442.2, ZNF839, PLEKHA7, SLC47A2, ANTXRL, AL355073.1, AC100791.1, KRTAP5-5, ENSG00000267517, GLIS2-AS1, EP400P1, PRAG1, LYRM7, ENSG00000228404, TAS2R60,
AK7, FBXO22, MT-TI, NFKBIL1, DNAH6, ENSG00000236894, CYP27A1, HSPA14, AC120498.2, SNORD13, IGLV6-57, AC018511.1, PTGS2, COL13A1, HTR3B, HIPK2, NEUROD6, AL391863.1, RNA5SP448, NDUFA5, ENSG00000279931, MIR548V, GARIN2, PARL, SLC39A13,
FNIP2, UNK, UBA5, PDCD6, ENSG00000258569, TRAP1, EFNA4, AL359232.1, RNU6-7, JPX, KHSRP, SLC2A4RG, TOM1, ABCC8, LVRN, UNKL-AS1, SYCP2, LARP7, ENSG00000281881, LOC124900262, PRPF4, BICDL2, ENSG00000200304, LINC00661, ENSG00000258461,
TSPAN4, LOC100419318, ADAMTS15, AC011374.1, ERCC5, EEF1G, SP7, NBR2, YAE1-DT, JAK3, C1orf210, CILK1, SNTG2, SCN3B, AP4B1, LINC00592, ERICH1, LINC01159, SAMD11, ASS1P14, KLF5, FAM3C, ENSG00000238021, AC112220.2, MC5R,
PRICKLE1, DUSP1, ADGRE2, MMP11, ZNF81, PPP2CB, TOX4, HSPA8P4, NGRN, EXT1, SEC22A, FXR1, AC026691.1, AC021549.1, OXSM, CNGA4, B4GALNT4, DNAH8, KRT2, GTPBP2, ULK2, ESRP2, BASP1, AL031281.2, PRXL2B,
ZEB1, ENSG00000237606, ENSG00000223473, MIR3973, CD6, CARD16, ENSG00000254192, EDEM3, ENSG00000224157, LOC105369187, LOC105371899, CETP, ENSG00000235051, MIR1289-1, OGFOD2, PGP, SP6, GAR1, ENSG00000264070, CDKN3, ENSG00000255136, B4GALT3, RPS15AP25, LINC02310, ENSG00000233381,
PPP2R3A, ENSG00000233118, NDUFB1, PEX13, EML6, ST3GAL4, TNFRSF11A, SYNM, EGR1, FBXO3, WBP2, ZNF432, ANKRD50, SCN1A, KDM1B, IMPA1, OARD1, AC018648.1, FRG1JP, MYEF2, OLIG1, AOX1, PPARGC1A, SURF1, CEP41,
ENSG00000257545, ENSG00000232594, RHBDL2, AC104794.5, SLC9A2, HOXD8, EEF1A2, ENSG00000189089, TRGV5P, MMADHC, PDE4D-AS1, SYNRG, ENSG00000227036, ENSG00000283431, FAM234B, SOX21-AS1, AC020743.3, CSDE1, AC005229.4, ENSG00000258658, RN7SKP276, ENSG00000258893, NELFA, LGR5, SLC4A3,
SMC3, AC002384.1, SLC25A32, AL512625.2, TLR5, PFKFB2, ENSG00000262526, SLC25A4, TMEM44, ZBTB44-DT, CD55, ENSG00000231643, TFAP2E, TMEM185A, FZD4, ENSG00000229020, MAP6D1, LRRN4, SELENOK, AC020659.2, ENSG00000225336, NFATC1, ENSG00000237389, MT-RNR2, SNRPA1,
SNORD33, SPINK6, FNDC5, KANSL1, GNB2, CERT1, LOC124900265, GLB1L2, IGFBP3, PSMD3, SHLD3, SNRPF-DT, ENSG00000250222, ARMC2, PCP2, SAV1, CLEC18B, GYG1P1, ANXA2R, AC020913.1, ANKRD33, ZAR1L, AC015712.1, AC020908.3, SPATA2,
CMTM2, DYRK2, TLX1, OSBP, HEATR5A, SYS1, PRIM2, ENSG00000225487, FXYD4, PSMB6, MARVELD1, LOC124904890, DHX35, CCSER2, PKP2, HNF4A-AS1, AL161431.1, RELL2, Z97205.1, CARD14, ENSG00000279337, STK3, PACSIN3, CEP44, MYL12A,
RTP5, CELF2, RNF39, AC004944.1, RPL21P86, PSME1, ENSG00000281641, CHST10, SCD, TMEM163, ENSG00000224981, PEMT, WDR38, MRPL37, MAL2, DNAJC5B, POLH, PLPPR2, LINC01547, MAFF, SNX13, NEURL1, C2CD4A, AL162595.2, AFF4,
TUBGCP6, TAL1, HSPA2, VMA22, ACOX1, CRYBB2P1, AC106874.1, AKR1C3, GARIN1B, MMP7, AGO2, USP20, HSD3BP2, ENSG00000249050, AL157371.1, CIMIP2A, GADL1, CFAP44, TDRD12, PEX14, ENSG00000257954, ZRANB2, CSTF3, POLR3H, SERINC3,
LOC105369329, STK11, RNU6-938P, STK4, DYNC2H1, PDE4D, ELMOD3, MIR633, HBP1, AC084819.1, LIG4, RPS29P19, ENSG00000234177, LINC01950, TRPM4, RPS15A, RAI14, CABP1-DT, IRF6, ENSG00000272772, ENSG00000272916, ACY3, AC013549.3, SV2B, FOXN4,
ADM, ENSG00000247699, RNU1-19P, DMAC2, ABRAXAS1P1, SDC3, LOC124901524, IDI2-AS1, DNAJC11, ENSG00000279503, RAD52, ETFBKMT, AC093857.1, ENSG00000249028, DNAAF3-AS1, KPNA2, CDK5RAP2, ENGASE, AC011497.1, TCN2, TMOD4, SYN3, BHLHE40-AS1, RPL32P27, COL6A3,
TXNDC17, CUL5, RNF216, RNU6-82P, ENSG00000215349, FCHO1, AL023806.2, PRDM10-DT, C1QL3, ENSG00000283402, AC083862.2, MMP13, TESC, TMEM71, LMBR1, ENSG00000227671, ENSG00000280776, TEAD1-AS1, MIR648, TMEM263-DT, CEP63, SSR4, ERI2, AC002480.2, TCF4,
RNPS1, PIBF1, FBXL12, DDB1, CYP51A1, DAGLB, CRBN, AC004520.1, ENSG00000279777, AL158196.1, AC100835.1, MBL1P, CRIP3, UBAP2L, SYCE3, ENSG00000206417, UTP18, RUMY1, RTN4, MICOS10-DT, RCC2, SMKR1, LGALSL, NME9, CRIP1,
AC009133.4, RIPK2, BLK, CARD8-AS1, AL118558.3, AC005041.3, RNA5SP256, RNU6-879P, HMCN2, DOK7, CEP250, KRT6A, CEMIP2, ARHGAP17, RNVU1-22, LOC100420583, LINC01679, CSF1R, LYPD1, SLC4A10, NACAD, HMGCR, AC023790.2, ARHGAP20, SEC11C,
AC008870.1, GPC2, AP5S1, SMIM7, NOMO2, ATXN1L, ENSG00000279744, ABHD3, UMAD1, MIR6827, PLAC9P1, GPBAR1, BCL6, TOM1L1, ZNF44, MIR449C, CLOCK, MIR211, TASP1, ZNF605, TTC17, GABRA1, CTRB1, ENSG00000278977, UROC1,
CCDC57, SUB1, IQGAP2-AS1, TMEM125, JRK, DNMT1, PARD6G-AS1, ZBTB20, KRT14, ANKRD28, MYH7B, TXNRD3, AP001972.4, ENSG00000268997, TRADD, AL049775.2, ENSG00000229119, AL713965.1, MCOLN3, PGGHG, SLC29A4, ENSG00000242151, NR1D1, ENSG00000279448, CLASP1,
JDP2, MPLKIP, TRIM74, RHOH, LOC100420983, TSSC2, RAD51D, ANGPTL6, AC008761.2, ENSG00000224411, AC024610.2, ENSG00000207922, RCAN1, MINPP1, AC013549.4, TRIM6-TRIM34, RNU7-140P, GTPBP1, ENSG00000244300, SHANK1, FADS2, CDH6, MICA, JOSD1, GAB4,
MIR625, TOMM20, AC009495.3, PKMYT1, C19orf81, DR1, ENSG00000228872, ENSG00000255780, LINC00472, ATF6, RNGTT, IGLV1-47, SMIM13, VPS45, INTS9, DNAJC24, KRTAP4-8, PAN3, TSC22D1-AS1, RPH3A, FGR, CD59, ENSG00000283635, ENSG00000064489, AL136307.1,
WWP1, ENSG00000196741, PITX3, USP6NL, ZNF408, MIR4437, ENSG00000251537, MIR6499, DTX3L, MARCHF3, LOC401442, MIR4699, WDR27, DLAT, ENSG00000018607, NME2, ZNF511, TMED4, ITPR3, AC006148.1, LTO1, LRRC37B, UROD, AC027419.2, AC108673.3,
ENSG00000266728, CSTL1, BEAN1-AS1, ENSG00000265342, ENSG00000238290, SNORA71D, ENSG00000267165, HAUS8, RPS4X, RHBDL1, ENSG00000255111, ENSG00000245281, PIK3C2G, MTX1, TMEM63A, BEND6, AC026356.2, AL050343.2, STAU2, BICD1-AS1, ENSG00000268412, MIR7845, MRPL39, TRAPPC3, ENSG00000159216,
RNVU1-31, ATP5MF-PTCD1, ZNF146, ENSG00000254892, BAIAP2L1, TAPBP, AC010132.1, RSL24D1, MID1IP1, AL049651.2, LINC01007, CCDC30, ENSG00000233109, LAMA2, MED30, TRIM41, USP47, PPIL1, TRIM59, FREM3, CRYM, SBF1, ZNF475, ADCY5, ATL2,
AC068599.1, NDST3, ENSG00000186184, PLTP, CATSPERQ, PKNOX1, EBAG9, CDH23, LOC124906147, RAB36, ADAP2, COXFA4, TRIM16L, EIF3M, CBX8, HMGN3, AC127522.1, AL445685.1, RPL26P13, RN7SL795P, PPP1R10, ENSG00000223511, LYPD6, AL391069.1, DPP9,
PEX5, CDC37L1, ENSG00000255749, PAK3, CALCR, ST8SIA6-AS1, RNF111, MAK16, AP001094.1, LOC101929698, YJU2B, NRP2, AL110115.2, AC006305.1, CORO2A, ENSG00000243828, CFL1, ENSG00000226196, ENSG00000253582, DENND2C, LINC02848, SH3PXD2B, CCNG1, AC017104.3, TMEM263,
CSE1L-DT, DDHD2, GOSR1, AL133304.2, PPP1R14C, RN7SL290P, STX1B, ARHGAP44, AP003031.1, VNN3P, SLC25A26, LOC102723701, ENSG00000245322, FMO11P, COA1, RN7SKP295, SEPTIN10, MYRIP, ENSG00000215878, ZNF706, TRPM7, AKAP1-DT, LAD1, SNX6, ENSG00000259348,
AC007656.1, AL354956.1, LOC107986163, IGLV11-55, SLC4A1AP, AC142472.1, DTD1, MED13, ODAM, TMEM39A, AC018557.1, TIRAP, MTA1-DT, RNA5SP352, LINC02909, CACNA2D3, MCRIP2, RNU6-1198P, LOC105371597, RNU6-183P, ENSG00000270504, VPS39, ADH5, TAGAP-AS1, ENSG00000254457,
RPS13P6, XPO5, HERPUD2-AS1, UBE2N, MAP3K11, PLXNC1, TOLLIP-DT, ENSG00000243479, GRB14, SARS2, SPRY3, DLGAP5, AC090587.2, IGSF9, MROH1, GFI1B, ENSG00000223716, OIP5, LINC02593, RIN1, ENSG00000279989, ARNT, LINC01048, TUBA8, AC011337.1,
ABHD13, MAP3K5, SPAG4, CETN3-AS1, IGKV1-12, USP48, LOC124901990, CDCA3P1, PSMB3P1, KCNQ2, MOSPD3, LOC100130801, SNORD3J, MELK, ENSG00000278983, LOC124907725, SLC24A1, TSR3, ENSG00000256925, MIR3671, PHYH, LACTB2, MYCBP2-AS1, KDM8, AC107982.2,
SLC4A8, GMCL1, AL109811.1, RNVU1-3, GALNT3, RNF103-CHMP3, RNY4P14, SLC25A5, ENSG00000224080, ERH, SMARCD2, ENSG00000226314, AC005899.5, RN7SKP259, GTF3C1, LARS1, CASC11, SCMH1, FAM153CP, NBAS, GLS2, ZNF516-AS1, MCMDC2, ACAD10, AC022558.1,
HEG1, CCT6P3, PPARD, ADGRL1-AS1, ZNF852, DNAJC9, MIR7974, SMPDL3B, HPSE2, MIRLET7I, CRYZ, SLCO1A2, COA7, ZFTRAF1, ENSG00000270605, AEN, RPS6KA1, WDR35-DT, ENSG00000277108, AC012368.1, H3C8, G2E3, ARPC1B, BARHL1, UNC45B,
EFEMP2, MT-TC, MATCAP1, CDNF, TIMM10, MOCS2-DT, PLA2G3, FGF18, JMY, PLCXD1, KLHL25, AL132640.3, FBXO16, SQOR, RNY4, CSTB, LSMEM1, DLG2, AL591848.3, C8orf82, AL359258.2, MIR3613, CFTR, IGF2BP3, ENSG00000279771,
COL12A1, GPR26, DHX36, AC244034.2, DLG3-AS1, DLG4, TASOR, ENSG00000262633, ENSG00000274827, FLYWCH1, ENSG00000226200, SOCS5P2, MIR1228, EPIST, TMEM244, AC016717.2, COQ6, NEK8, BANK1, LOC105375743, CABLES1, SDHAP4, FBRS, ACOT9, ZC3HAV1L,
PDS5B, ENSG00000229221, NLK, ENSG00000265469, ZNF540, ARID3C, KIAA0753, LSM12, ENSG00000220583, ENSG00000267640, EDRF1-AS1, AKAP5, DMRTA1, PLEKHA8, TNKS2-DT, RPS7P3, ENSG00000280311, DHRS3, UMOD, SLC49A4, TRPC7-AS1, AL669970.2, AP005482.3, ELAVL3, RN7SKP11,
ENSG00000212528, MAPK9, AMPH, STARD5, RANGAP1, TMED1, ANTXR2, WHRN, STK31, LOC124904642, ANKRD29, AGPAT5, VTRNA1-2, FLNA, RALGPS1, ITGA4, PCSK2, AP1S2, ENSG00000226186, IFNW1, ENSG00000249489, KRT18P63, SWSAP1, TPK1, WDR43,
CFDP1, CMTR2, ZNF345, LTBP3, ENSG00000277056, AC092436.3, DDX19A-DT, C12orf57, AC005753.1, SORD, NUDT12, BTN3A1, PTTG1, ENSG00000212978, NOC2LP1, EVPL, RNPEPL1, CCDC88A, TRPM6, ZNF75A, GSTK1, CPA6, JOSD2, TRIM51, NASP,
SERTAD2, ENSG00000262001, COSMOC, AL121790.2, ENSG00000279678, ENSG00000270192, MEX3C, H4C11, SUN2, ENSG00000236604, STMND1, ENSG00000233962, CNTN4, AL449423.1, ELOVL1, HERC3, CDC16, LINC00937, OR1B1, ZNF317, FER, ENSG00000213579, RTN3, TENT2, GHET1,
ENSG00000253800, MEF2D, AL353801.3, SLC27A5, SPICP5, MIR3612, ETV1, ELL, VIM-AS1, ZBED5-AS1, TSPY25P, FGF21, WDR81, GPATCH2, ENSG00000263535, AHCYL2, LOC100505774, OTUD3, CCT6P1, AC132872.1, RNU6-380P, RBBP7, TRAF7, FAM120A, AMOTL2,
CDADC1, SLC16A4, RPS20, QTMAN, MARCHF2, AC010997.2, HYKK, HEY2-AS1, PDZPH1P, MFSD1, ENSG00000219806, ENSG00000227175, ENSG00000264176, KLHL17, OR4A3P, INHA, TECTA, ENSG00000248161, LY96, RRAD, SPTBN5, LINC03013, ENSG00000266448, BRD7, GLI3,
LOC105378305, TRBV5-3, KANSL1L, RN7SL513P, NUTM2A-AS1, AC005392.1, KDM6B, LINC01535, SNORD5, SNORD43, ENSG00000258082, RNU6-883P, AHRR, RAMP1, UHMK1, LONRF2, OTUD6B, HECTD4, CPLANE2, NAGK, PTENP1, AL356124.2, CEP295, KIF18A, ERLIN1,
EIF4A2, RAB11A, AC018946.1, RN7SL706P, TRMT44, LOC124900312, AC015802.5, ENSG00000228657, STAT1, PPT2-EGFL8, C2CD4C, AIRIM, LHFPL2, HNRNPA1, ENSG00000230025, ENSG00000261220, LAMP1, CAPZA3, LOC122455340, ELP4, UBE2I, CYB5A, GALK2, KANK2, ENSG00000271538,
AL031595.2, RNA5SP143, DGKQ, AC010320.1, PMS2P4, POLR3GL, DYNC1LI1, ULK1, PFDN6, DEFA1B, ZNF185, ARG2, PAICS, ENSG00000213262, AC016027.3, VWA8, FSTL4, ELAC2, ZNF180, LINC02720, ENSG00000273536, ENSG00000233105, RNVU1-2A, TEX264, AC127002.2,
DEGS1, PMPCA, ENSG00000249216, ZNF25, AC117462.1, ZWILCH, MIR3120, AHNAK, PCCA, GSR, ENSG00000277809, ARHGDIB, ENSG00000200084, ALOX5, ZNF320, MAPK1IP1L, AC125611.3, ENSG00000225979, KILH, ING5, RNU6-1052P, SVOPL, KLF3, ENSG00000217643, JARID2,
RNU6-769P, MIR5192, SERP1, RIOK2, ACAA2, FBXL5, LINC01833, ENSG00000280046, AP000347.2, METTL4, CXXC5, LINC02347, LMBRD2, SMYD4, TUNAR, LOC101927993, ENSG00000184012, AL049796.1, GNB1, AC004875.1, GARS1, ERBB2, ENSG00000231802, AC138932.2, CCNB1,
SHMT1, ATPAF2, POU2AF1, SBNO1, ENSG00000230525, PRRC2C, ABHD14B, TMEM54, DYTN, ENSG00000271215, PACRG, OMA1, ENSG00000281656, KCNAB3, ENSG00000184220, HVCN1, COMMD10, PDE11A, CCDC150, AK9, ZGRF1, PRECSIT, ENSG00000213201, MRPS16, CDH3-AS1,
IGF1R, MIR3939, SNORD97, SNORA74, AC092265.1, PALS2, LINC00452, RN7SL525P, WHR1, AP003973.2, POLA1, DUSP11, TRMT5, TNFRSF17, AC110769.2, ANKRD52, CDC6, MMP3, ENSG00000274549, GRAMD1B, ADPRS, AC027373.1, MRPL43, UBE3D, GPR101,
CCDC136, SULT1C2, TMTC2, RASL11A, MT-ND1, AC020558.1, ATP6V1A, CERKL, PLEKHB1, FOXQ1, AFAP1-AS1, AC007491.1, ENSG00000266149, THAP4, CYTH3, TMPRSS6, SYBU, GATA3, ARB2A, FAM229B, ADARB1, ATP5F1AP4, FAM86C2P, HGD, CMBL,
ENSG00000278400, LRRC8C-DT, FAR2, TSPAN10, EIF1B, AL137798.1, C3orf18, ENSG00000231060, DUS4L, TRMT1, MTCYBP6, DTX2P1-UPK3BP1-PMS2P11, HPS5, GNRHR2, NDUFV1, POMT1, MED26, TTC7A, ZFP64, CS, MIR4634, RBM18, ENSG00000230165, ENSG00000205056, CAPN7,
RAC2, FAM167A, ENSG00000229036, ENSG00000278862, ENSG00000227713, RAB5IF, TRAK1, ZNF460-AS1, ENSG00000258101, BCL2L12, NSRP1, SLC25A12, EFCAB6-DT, KATNBL1, ENSG00000223948, MIR7851, GAPLINC, RNASE11-AS1, PPM1G, MANF, TUT4, THAP9-AS1, COLEC12, TAPBPL, TREX1

Factor: SNAI2 (snail family transcriptional repressor 2)
